microRNA set: HIRA
Species: Homo sapiens
Database: miEAA, TransmiR Transcription factors precursor

microRNAs (25):
hsa-mir-10396a, hsa-mir-1185-1, hsa-mir-12136, hsa-mir-1286, hsa-mir-23b, hsa-mir-24-1, hsa-mir-27b, hsa-mir-300, hsa-mir-3159, hsa-mir-3648-2, hsa-mir-376a-1, hsa-mir-376a-2, hsa-mir-376b, hsa-mir-376c, hsa-mir-4278, hsa-mir-4440, hsa-mir-4477a, hsa-mir-4485, hsa-mir-4521, hsa-mir-4737, hsa-mir-486-1, hsa-mir-654, hsa-mir-6764, hsa-mir-6808, hsa-mir-8075
